# PMC3564262-msb201274-s2.xls-Fig1 Changed Genes RNAPII-down 4 24H

Organism: Homo sapiens
Source: Enrichr library Rummagene signatures
Set type: gene sets mined from supplementary tables of open-access papers
Resource: https://rummagene.com/

Labelled down (29):
USP2, SLC19A1, HAO2, ZNF446, MB21D2, SULT1C4, CYP4A11, PSMB11, SULT1C3, PPRC1, RPSA, CYP4A22, IARS1, IMP4, GK2, CRYBG2, NAIF1, CSRP1, FGD3, IL38, TAL2, CENPV, SUMO3, RPSA2, ARSI,
RFESD, TROAP, ANXA3, E2F8

Study: PMC3564262
